# hsa-miR-3145-3p

Organism: Homo sapiens
Source: Harmonizome dataset TargetScan Predicted Conserved microRNA Targets
Set type: microRNA
Association: target gene-microRNA associations predicted using conserved miRNA seed sequences
Measurement: association by computational motif search

Genes (366):
AFF4, ADCY6, PAIP2B, SNAP25, LRRC40, NLGN4X, OR4N4, TMT1A, BMP2, MICU1, ATXN3, LDOC1, CCDC102B, ABHD1, LEPROTL1, GABRA4, NLGN4Y, SPRY1, PNO1, CCDC136, MAGT1, PLEKHM3, KHDRBS1, SPACDR, AADACL4,
ZBTB41, TMEM14C, NFXL1, GRIA1, MIMS1, TMEM209, CDH11, TMEM14B, RSRC2, TMEM14EP, SIN3A, ENPEP, RAB10, GFPT1, TNS3, HMGN3, CASZ1, HSPA4, SMDT1, GSK3B, MPDZ, ARHGAP32, TOMM20, SMAD9, ELAVL2,
TAOK2, SCCPDH, ZBTB44, HRNR, ATN1, FZD8, GDAP1, KLF15, ZNF770, SEMA3F, RBBP6, ZDHHC5, BCHE, IFFO2, GABPB1, TPST1, MAGEL2, SLC6A8, ITM2B, CNNM4, TOB1, NME9, CADM1, ACSL6, NPAT,
ELOVL7, HMGA1, RFX3, IFT88, SLC35B4, PCDH9, NMT1, CILK1, NAA15, METTL9, SYP, SLC44A5, MSL1, PRDM13, TWIST1, CNTNAP2, CUX1, SAMD8, XRN1, EIF4B, BMS1, CFLAR, MTF1, NAA30, RPS6KA3,
SALL1, FGD6, SLC10A7, VSIG4, POPDC1, BCL2, ARL1, ARHGEF28, FUBP1, NPR3, F5, GTF3C2, ACTN2, TPBG, SMARCAD1, HSPA12A, CADM4, ELOVL5, ZNF618, NGEF, TFCP2, PPP1R9A, CHMP4B, ENY2, MSMO1,
TFAP2B, ARFGEF2, DENND4A, CEMIP2, CPXCR1, PEX3, RER1, KCNJ4, BAZ2B, BAG5, ZNF263, SRP9, DNM1, ENKUR, NOL4, SLC39A10, COG3, LMO3, IRF2BP2, ZNF644, CD47, SLCO2B1, TMEM196, KMT5A, CREBBP,
CPED1, B3GALNT2, ZNF664, LRPPRC, LEMD3, HAPSTR1, ZDHHC20, PPFIA1, NDRG4, BCLAF1, NKTR, DIRC1, NPR2, TRAF3, HDAC1, GAREM1, SSR3, NCOA3, ST8SIA3, PCDH10, MTURN, JAG1, CEP20, KCNJ6, DOCK3,
MEGF10, ACOT13, TOPBP1, RIOX2, GDNF, NR4A3, HIF1AN, KATNBL1, ARID1A, LNPK, KCNIP4, UGDH, FRK, MYO5A, NUTF2, L1CAM, ANKRD49, HNF1B, CCNA2, CHIC1, ZNF615, GPR88, XPO1, DGKB, BHLHE41,
HYCC2, IQSEC1, SLC24A2, ATP6V1B2, LIN7C, DBN1, CREB5, RYR3, PRRC2C, POLI, NR2C1, TRPS1, SRP72, PTPRT, BLOC1S5, FOXD2, ATG7, MAP2K4, RUNX1, FAM229B, HNF4G, JADE1, GREM1, MEF2D, ANKS1B,
EREG, CNOT1, SERBP1, F13A1, TCF12, BASP1, SEZ6L, ADAM12, UNC13C, YWHAG, ETV1, PDP1, MYH10, DTL, EYA3, ERI1, CYB5B, FOXN3, ANXA7, KIF11, ATP7A, GJC1, U2SURP, GALNT7, GLUL,
NFIA, NYAP2, PRICKLE2, RIPK4, CD274, SEC62, ZFX, MBD2, MEAF6, SGO1, NSFL1C, ZNF740, PLPPR5, KDM7A, NKX2-2, ZNF793, SMC2, SHANK3, MTCP1, F8, PRKAA2, MYSM1, KCNQ3, DSG3, SLC7A11,
CDH2, C10orf53, MIER1, KIDINS220, KCNMA1, AHR, PAX6, ANO1, RAB1A, KBTBD8, MMP16, SP3, PHOX2B, OTUD4, RORA, VAPA, SDHC, TENM1, CYBRD1, AGTR2, NETO1, NFYB, LRRC58, SYT11, DENND5B,
ZCCHC24, SRSF1, PAFAH1B2, CAPN6, NEUROD2, SYNPO2, HOOK3, C1QTNF7, CALD1, CLOCK, CEP85L, CCSER1, NFIX, ADAT2, ARID1B, ESR1, EBF1, STXBP4, AAK1, UBE4A, MLH3, ZNF831, ZMIZ1, ZIC1, NFIB,
HS2ST1, RASAL2, BCAP29, ZMYM2, USP13, SPRY4, SAMD12, MTDH, ZBTB10, CTTNBP2NL, AFF2, CCSER2, ADGRF2P, LDLRAD4, TOR1AIP2, HNRNPA3, ITCH, XPO4, STXBP5L, SNTB2, CCDC68, CREBZF, TIGAR, RSBN1, PRTG,
PHF14, ANKRD12, SLC39A14, YAF2, ZEB2, WWC2, SAMTOR, FOXP1, UGGT1, CERS6, ARHGAP5, CNR1, ZNF621, DUSP3, UBN2, GNA13

Link: http://www.targetscan.org/cgi-bin/targetscan/vert_70/targetscan.cgi?mirg=hsa-miR-3145-3p
